Organism: Escherichia coli K-12
Source: Gene Ontology annotations
Aspect: biological process
Evidence codes: EXP inferred from experiment; IBA biological aspect of ancestor; IDA direct assay

Genes annotated directly (4):
- manX (mannose-specific PTS enzyme IIAB component): acts upstream of or within, EXP PMID:6252281
- manY (mannose-specific PTS enzyme IIC component): acts upstream of or within, EXP PMID:6252281
- manZ (mannose-specific PTS enzyme IID component): acts upstream of or within, EXP PMID:6252281
- nagE (N-acetylglucosamine-specific PTS enzyme IIABC component): acts upstream of or within, IDA PMID:4919472 | involved in, IBA

Genes annotated directly: involved in, IBA (4):
ptsA, ptsI, ptsP, fryA

GO term: N-acetylglucosamine transport
The directed movement of N-acetylglucosamine into, out of or within a cell, or between cells, by means of some agent such as a transporter or pore.
Identifier: GO:0015764
Parent terms: is a carbohydrate derivative transport
